Organism: Homo sapiens
Source: Orphanet rare diseases and associated genes

Associated genes (1):
- HBB (hemoglobin subunit beta): disease-causing germline mutation(s), PMID:34567471

Disease: Sickle cell-beta plus-thalassemia
Identifier: ORPHA:695147
Parent terms: is a Sickle cell-beta-thalassemia disease
